RNA catabolic process (GO:0006401)
Caenorhabditis elegans, WormEnrichr library Coexpression Predicted GO Biological Process 2018

Set type: genes predicted for the term from their co-expression with genes already linked to it

Genes (179):
nol-9 cep-1 msh-2 cye-1 sun-1 rpn-5 zyg-9 rpn-1 C17G10.1 R05D3.12 usp28 smc-4 puf-8 znfx-1 hrde-1 kca-1 hcp-4 plk-1 vha-7 ani-2 uba-1 ect-2 exo-1 npp-9 rme-2
F52C6.3 him-6 fcd-2 F44E7.4 top-3A polh-1 ufd-3 him-1 nos-1 pold-1 tbcd-1 zwl-1 cin-4 ntl-2.2 wee-1.3 rrf-3 prg-1 fbf-1 rga-3 mus-101 glp-1 parn-1 rad-50 glh-2 icp-1
prde-1 mut-14 parg-1 F56D2.2 apc-1 par-4 cyp-31A3 tbck-1 gcn-2 sin-3 athp-2 Y54E10A.11 ints-2 npp-14 tpp-2 F25G6.9 gro-1 zipt-7.1 wago-4 ipla-3 htp-3 pigg-1 uba-2 cku-70 nrde-1
met-2 mut-7 T16G12.6 hcp-2 ints-1 immt-2 xpb-1 clk-2 mlst-8 gly-14 npp-3 klp-19 lex-1 mre-11 drh-3 cas-2 psme-4 elpc-1 imb-3 dhc-1 atl-1 sep-1 pole-1 toe-1 ima-2
fbf-2 plk-2 coh-3 rde-1 tbc-2 gld-3 nmy-2 npp-6 ocrl-1 mrp-7 K12D12.5 snpc-1.2 rod-1 apc-17 cpb-3 aspm-1 elli-1 hcp-1 ddb-1 ima-1 aap-1 sart-3 let-99 gex-3 czw-1
smgl-2 orc-1 mel-28 xpf-1 cec-10 gon-4 scc-1 rcor-1 tdpt-1 Y57A10A.31 smgl-1 coh-4 npp-21 msh-6 drp-1 algn-8 usip-1 dog-1 rnp-8 him-17 spd-1 smg-3 him-3 isw-1 spd-5
rpn-2 dna-2 tim-1 polq-1 npp-15 F26F2.7 egg-4 npp-10 shq-1 ZK973.1 wrn-1 egl-45 such-1 rtel-1 pgap-1 tat-3 rpl-11.1 chl-1 cdc-48.2 msh-5 bmk-1 smg-8 ego-1 catp-6 vps-18
mrp-4 gla-3 hira-1 sdha-2
